Organism: Homo sapiens
Source: Enrichr library Orphanet Augmented 2021
Set type: genes associated with a disease
Resource: http://www.orphadata.org/

Genes (101):
- AIF1 (allograft inflammatory factor 1)
- ALDH1A1 (aldehyde dehydrogenase 1 family member A1)
- ALDH2 (aldehyde dehydrogenase 2 family member)
- AOAH (acyloxyacyl hydrolase)
- ASAH1 (N-acylsphingosine amidohydrolase 1)
- BMX (BMX non-receptor tyrosine kinase)
- C1QA (complement C1q A chain)
- C1QB (complement C1q B chain)
- C1QC (complement C1q C chain)
- CAVIN2 (caveolae associated protein 2)
- CD14 (CD14 molecule)
- CD163 (CD163 molecule)
- CD2 (CD2 molecule)
- CD302 (CD302 molecule)
- CD36 (CD36 molecule (CD36 blood group))
- CD4 (CD4 molecule)
- CD93 (CD93 molecule)
- CFH (complement factor H)
- CLEC10A (C-type lectin domain containing 10A)
- CLEC9A (C-type lectin domain containing 9A)
- CPA3 (carboxypeptidase A3)
- CPQ (carboxypeptidase Q)
- CSF3R (colony stimulating factor 3 receptor)
- CTSS (cathepsin S)
- F13A1 (coagulation factor XIII A chain)
- F5 (coagulation factor V)
- FAXDC2 (fatty acid hydroxylase domain containing 2)
- FBXL5 (F-box and leucine rich repeat protein 5)
- FCER1A (Fc epsilon receptor Ia)
- FCER1G (Fc epsilon receptor Ig)
- FCGR3A (Fc gamma receptor IIIa)
- FCGR3B (Fc gamma receptor IIIb)
- FCGRT (Fc gamma receptor and transporter)
- FGL2 (fibrinogen like 2)
- FMO5 (flavin containing dimethylaniline monoxygenase 5)
- FPR3 (formyl peptide receptor 3)
- FYB1 (FYN binding protein 1)
- GASK1B (golgi associated kinase 1B)
- GBP2 (guanylate binding protein 2)
- GGTA1P
- GIMAP1 (GTPase, IMAP family member 1)
- GIMAP4 (GTPase, IMAP family member 4)
- GIMAP5 (GTPase, IMAP family member 5)
- GIMAP6 (GTPase, IMAP family member 6)
- GIMAP7 (GTPase, IMAP family member 7)
- GIMAP8 (GTPase, IMAP family member 8)
- GPR34 (G protein-coupled receptor 34)
- HBA2 (hemoglobin subunit alpha 2)
- HBB (hemoglobin subunit beta)
- HGD (homogentisate 1,2-dioxygenase)
- HNMT (histamine N-methyltransferase)
- IGHA1 (immunoglobulin heavy constant alpha 1)
- ITLN1 (intelectin 1)
- ITM2B (integral membrane protein 2B)
- JAML (junction adhesion molecule like)
- KCNE3 (potassium voltage-gated channel subfamily E regulatory subunit 3)
- KLF3 (KLF transcription factor 3)
- LMBRD1 (LMBR1 domain containing 1)
- LTF (lactotransferrin)
- LYVE1 (lymphatic vessel endothelial hyaluronan receptor 1)
- LYZ (lysozyme)
- MAF (MAF bZIP transcription factor)
- MMRN1 (multimerin 1)
- MNDA (myeloid cell nuclear differentiation antigen)
- MPEG1 (macrophage expressed 1)
- MRC1 (mannose receptor C-type 1)
- MS4A4A (membrane spanning 4-domains A4A)
- MS4A6A (membrane spanning 4-domains A6A)
- MYCT1 (MYC target 1)
- NCOA4 (nuclear receptor coactivator 4)
- P2RY13 (purinergic receptor P2Y13)
- PCMTD1 (protein-L-isoaspartate (D-aspartate) O-methyltransferase domain containing 1)
- PDK4 (pyruvate dehydrogenase kinase 4)
- PDZK1IP1 (PDZK1 interacting protein 1)
- PECAM1 (platelet and endothelial cell adhesion molecule 1)
- PLBD1 (phospholipase B domain containing 1)
- PLVAP (plasmalemma vesicle associated protein)
- RGS18 (regulator of G protein signaling 18)
- RNASE1 (ribonuclease A family member 1, pancreatic)
- RNASE6 (ribonuclease A family member 6)
- SELP (selectin P)
- SERPINA1 (serpin family A member 1)
- SERPING1 (serpin family G member 1)
- SIGLEC1 (sialic acid binding Ig like lectin 1)
- SLA (Src like adaptor)
- SLC40A1 (solute carrier family 40 member 1)
- SLC5A9 (solute carrier family 5 member 9)
- STAB1 (stabilin 1)
- TAL1 (TAL bHLH transcription factor 1, erythroid differentiation factor)
- TLR5 (toll like receptor 5)
- TMEM176A (transmembrane protein 176A)
- TMEM176B (transmembrane protein 176B)
- TMT1A (thiol methyltransferase 1A)
- TNFSF10 (TNF superfamily member 10)
- TYROBP (transmembrane immune signaling adaptor TYROBP)
- UBA7 (ubiquitin like modifier activating enzyme 7)
- VNN1 (vanin 1)
- VSIG4 (V-set and immunoglobulin domain containing 4)
- VSIR (V-set immunoregulatory receptor)
- VWF (von Willebrand factor)
- YPEL2 (yippee like 2)

Gene list: Hemochromatosis type 4 ORPHA:139491
